Organism: Mus musculus
Source: Alliance of Genome Resources curated wild-type expression
Aspect: anatomical structure

Genes expressed here (3):
- Krt18 (keratin 18): (TS26, RT-PCR) PMID:9810706; (TS28, RT-PCR) PMID:9810706
- Krt8 (keratin 8): (TS28, RT-PCR) PMID:9810706; (TS26, RT-PCR) PMID:9810706
- Tgfbi (transforming growth factor, beta induced): (TS25, RNA in situ) PMID:12963107

Structure: mediastinum testis
Identifier: EMAPA:18331
Parent terms: part of testis
